GO term: somite rostral/caudal axis specification
Species: Gallus gallus
Database: Gene Ontology annotations
Description: The establishment, maintenance and elaboration of the rostro-caudal axis of a somite, prior to the morphological formation of a somite boundary.
Identifier: GO:0032525
Synonyms: somite rostrocaudal axis specification
Parent terms: is a embryonic axis specification; is a anterior/posterior axis specification; part of somitogenesis
Aspect: biological process
Evidence codes: IBA biological aspect of ancestor; IEA electronic annotation

Genes annotated directly (3):
- MESP1 (mesoderm posterior bHLH transcription factor 1): involved in, IBA
- MESP2 (mesoderm posterior bHLH transcription factor 2): involved in, IBA
- RIPPLY2 (ripply transcriptional repressor 2): involved in, IEA
